# chromosome segregation: abnormal

Organism: Candida albicans SC5314
Source: Candida Genome Database phenotype annotations

The physical separation of chromosomes and their distribution to two or more sets during mitosis or meiosis.

Genes whose perturbation gives this phenotype (10):
- ASK1 (Ask1p): repressible, homozygous diploid, classical genetics, repressing conditions PMID:21571923
- CSM1: null, homozygous diploid, classical genetics PMID:23885115
- DAD2 (Dad2p): repressible, homozygous diploid, classical genetics, repressing conditions PMID:21571923
- DAM1 (Dam1p): repressible, homozygous diploid, classical genetics, repressing condition PMID:21571923
- EIP1: repressible, heterozygous diploid, classical genetics, repressing media (+methionine and cysteine), multiple defects in chromosome segregation and nuclear movements PMID:31411946
- MAD2 (spindle checkpoint protein): null, homozygous diploid, classical genetics, increased mitotic chromosome loss PMID:12100546
- MPS1 (serine/threonine/tyrosine protein kinase): repressible, heterozygous diploid, classical genetics, repressing conditions (met/cys) PMID:25025778
- MRE11 (MRX complex nuclease subunit): null, homozygous diploid, classical genetics, increased chromosome instability PMID:17965250
- RAD50 (MRX complex DNA-binding subunit): null, homozygous diploid, classical genetics, increased chromosome instability PMID:17965250
- SPC19 (Spc19p): repressible, homozygous diploid, classical genetics, repressing conditions PMID:21571923
